# Rrp40 (Ribosomal RNA processing 40)

Organism: Drosophila melanogaster
Source: TransmiR v3, ChIP-seq

Level 1: binding at a predicted promoter (68):
- dme-mir-2501
- dme-mir-966
- dme-mir-303
- dme-mir-306
- dme-mir-4968
- dme-mir-3643
- dme-mir-1003
- dme-mir-13b-2
- dme-mir-4962
- dme-mir-9370
- dme-mir-4980
- dme-mir-2500
- dme-mir-2497
- dme-mir-4953
- dme-mir-33
- dme-mir-1010
- dme-mir-9380
- dme-mir-982
- dme-mir-994
- dme-let-7
- dme-mir-3645
- dme-mir-4969
- dme-mir-9c
- dme-mir-4948
- dme-mir-9379
- dme-mir-11182
- dme-mir-190
- dme-mir-308
- dme-mir-9b
- dme-mir-4940
- dme-mir-281-1
- dme-mir-3641
- dme-mir-4984
- dme-mir-10404
- dme-mir-4949
- dme-mir-4970
- dme-mir-2283
- dme-mir-998
- dme-mir-967
- dme-mir-9382
- dme-mir-1006
- dme-mir-1013
- dme-mir-999
- dme-mir-9374
- dme-mir-4987
- dme-mir-2493
- dme-mir-4913
- dme-mir-4956
- dme-mir-318
- dme-mir-4967
- dme-mir-4910
- dme-mir-4957
- dme-mir-100
- dme-mir-281-2
- dme-mir-4977
- dme-mir-252
- dme-mir-995
- dme-mir-970
- dme-mir-79
- dme-mir-11
- dme-mir-9375
- dme-mir-4918
- dme-mir-1015
- dme-mir-125
- dme-mir-1012
- dme-mir-4971
- dme-mir-9377
- dme-mir-3644
